Organism: Sus scrofa
Source: Gene Ontology annotations
Aspect: molecular function
Evidence codes: IBA biological aspect of ancestor; IEA electronic annotation; ISS sequence or structural similarity

Genes annotated directly (7):
- A0A4X1VC33: enables, IBA
- NFKBIA (NFKB inhibitor alpha): enables, ISS; IEA
- GABARAPL2 (GABA type A receptor associated protein like 2): enables, IBA
- SUMO2: enables, ISS
- SUMO1: enables, ISS
- SPOPL (speckle type BTB/POZ protein like): enables, IBA
- CLU (clusterin): enables, IEA; ISS

Genes annotated directly: enables, IEA (171):
JAK1, MFHAS1, MDM2, AMBRA1, XRCC5, ATXN3, RBX1, PRDX6, RNF20, BAG2, NLK, PIAS4, DIO2, AUP1, PIAS2, DAXX, BAG1, ERLIN2, CAMLG, TRAF5, TMBIM6, TXNIP, SMG5, MYOD1, EGR2,
STING1, RNF31, CRK, ARRB1, NGFR, SLF2, KDM4A, BECN1, JUN, USP2, SQSTM1, RNF40, RIPK1, CD40, LOC100622718, KDSR, SMAD5, UBE2T, HLTF, TRIB1, UBE2K, RRAGA, CBS, BOK, HSPD1,
BRCA1, DNAJA1, FOXO1, RELA, PPARGC1A, RALA, NEDD8, PATZ1, FZD6, FGD4, CHEK2, CXCR4, AICDA, FBXW7, PIAS1, MFN2, CALR, TRIB2, FANCL, MUL1, HAPSTR2, TUBB, ARIH1, TNFRSF1B, CUL3,
ANKRA2, HDAC6, GPI, HM13, WBP1L, PRKAR2B, HSPA9, PINK1, MID1, RIGI, ACVR1B, SLF1, UCHL1, NFE2L2, NAE1, TPI1, DTX1, BAG6, USP25, SLC67A1, TRAF2, APC, SNX9, HAPSTR1, KCNQ1,
HERC2, SLC25A5, LAPTM5, TGFBR1, GPR37, TRAF1, UBE2W, RALB, PER1, ARRB2, SCAMP3, SMAD2, TCP1, PML, BAG4, FAF2, SPART, LRPPRC, SMAD7, WFS1, SMAD6, PRKAR2A, RTN4, IKBKE, FZD8,
HSPA8, CKB, PACRG, SHPRH, RPL23, CUL1, LIMK1, RB1, MC4R, WRAP53, SKI, CUL9, VCL, STUB1, MC1R, SMC6, ME3, HSPA5, CCDC50, RNF8, ARRDC1, HIF1A, PSMD1, ACTG1, A0A5G2RAW8,
UBE2A, PRKAR1A, CDKN1A, KCNH2, VCP, TRAF4, CASC3, TRIM28, NKD2, NEK6, YWHAZ, UBE2J1, USP13, PDLIM2, CASP10, ERBB3, CACUL1, RNF34, YOD1, POU5F1, GLMN

Genes annotated directly: enables, IBA; IEA (7):
AXIN1 AXIN2 DET1 FATE1 MAP1LC3C SPOP UBOX5

Genes annotated directly: enables, IEA; IBA (5):
- CUL5 (cullin 5)
- CUL4A (cullin 4A)
- CACYBP (calcyclin binding protein)
- CUL4B (cullin 4B)
- CUL2 (cullin 2)

GO term: ubiquitin protein ligase binding
Binding to a ubiquitin protein ligase enzyme, any of the E3 proteins.
Identifier: GO:0031625
Synonyms: ubiquitin ligase binding
Parent terms: is a ubiquitin-like protein ligase binding
